Organism: Homo sapiens
Source: Harmonizome dataset GO Molecular Function Annotations 2015
Set type: molecular function

Genes (104):
- UQCRC2 (ubiquinol-cytochrome c reductase core protein 2)
- ADAMTS16 (ADAM metallopeptidase with thrombospondin type 1 motif 16)
- PITRM1 (pitrilysin metallopeptidase 1)
- MMP1 (matrix metallopeptidase 1)
- MMP15 (matrix metallopeptidase 15)
- MMP3 (matrix metallopeptidase 3)
- PMPCB (peptidase, mitochondrial processing subunit beta)
- ADAMTS2 (ADAM metallopeptidase with thrombospondin type 1 motif 2)
- MMP16 (matrix metallopeptidase 16)
- ADAM12 (ADAM metallopeptidase domain 12)
- AFG3L2 (AFG3 like matrix AAA peptidase subunit 2)
- MMP13 (matrix metallopeptidase 13)
- ADAMTS7 (ADAM metallopeptidase with thrombospondin type 1 motif 7)
- PAPPA (pappalysin 1)
- MMP27 (matrix metallopeptidase 27)
- MMP10 (matrix metallopeptidase 10)
- ADAMTSL4 (ADAMTS like 4)
- ADAMTS9 (ADAM metallopeptidase with thrombospondin type 1 motif 9)
- ADAMTS20 (ADAM metallopeptidase with thrombospondin type 1 motif 20)
- TRABD2A (TraB domain containing 2A)
- MMP7 (matrix metallopeptidase 7)
- ADAMTS13 (ADAM metallopeptidase with thrombospondin type 1 motif 13)
- ADAM23 (ADAM metallopeptidase domain 23)
- ADAM17 (ADAM metallopeptidase domain 17)
- ADAMTS17 (ADAM metallopeptidase with thrombospondin type 1 motif 17)
- ADAM9 (ADAM metallopeptidase domain 9)
- ASTL (astacin like metalloendopeptidase)
- ADAM28 (ADAM metallopeptidase domain 28)
- ADAM20 (ADAM metallopeptidase domain 20)
- TLL2 (tolloid like 2)
- ADAM21 (ADAM metallopeptidase domain 21)
- MMP19 (matrix metallopeptidase 19)
- IDE (insulin degrading enzyme)
- ADAMTS3 (ADAM metallopeptidase with thrombospondin type 1 motif 3)
- ADAMTS5 (ADAM metallopeptidase with thrombospondin type 1 motif 5)
- MIPEP (mitochondrial intermediate peptidase)
- MMP11 (matrix metallopeptidase 11)
- FAP (fibroblast activation protein alpha)
- MMP21 (matrix metallopeptidase 21)
- ADAM30 (ADAM metallopeptidase domain 30)
- SPG7 (SPG7 matrix AAA peptidase subunit, paraplegin)
- MBTPS2 (membrane bound transcription factor peptidase, site 2)
- ADAM19 (ADAM metallopeptidase domain 19)
- ECE1 (endothelin converting enzyme 1)
- YBEY (ybeY metalloendoribonuclease)
- TLL1 (tolloid like 1)
- ADAM18 (ADAM metallopeptidase domain 18)
- ECEL1 (endothelin converting enzyme like 1)
- MMP26 (matrix metallopeptidase 26)
- MMP14 (matrix metallopeptidase 14)
- MMP23B (matrix metallopeptidase 23B)
- ADAM2 (ADAM metallopeptidase domain 2)
- MMP20 (matrix metallopeptidase 20)
- NLN (neurolysin)
- ADAMDEC1 (ADAM like decysin 1)
- OMA1 (OMA1 zinc metallopeptidase)
- ADAMTS6 (ADAM metallopeptidase with thrombospondin type 1 motif 6)
- ADAM33 (ADAM metallopeptidase domain 33)
- ADAMTS1 (ADAM metallopeptidase with thrombospondin type 1 motif 1)
- KEL (Kell metallo-endopeptidase (Kell blood group))
- ADAMTS18 (ADAM metallopeptidase with thrombospondin type 1 motif 18)
- MMP25 (matrix metallopeptidase 25)
- YME1L1 (YME1 like 1 ATPase)
- ADAMTS19 (ADAM metallopeptidase with thrombospondin type 1 motif 19)
- ECE2 (endothelin converting enzyme 2)
- ADAMTS12 (ADAM metallopeptidase with thrombospondin type 1 motif 12)
- MEP1B (meprin A subunit beta)
- ADAM15 (ADAM metallopeptidase domain 15)
- ADAMTSL2 (ADAMTS like 2)
- MME (membrane metalloendopeptidase)
- ADAMTS15 (ADAM metallopeptidase with thrombospondin type 1 motif 15)
- ADAMTS4 (ADAM metallopeptidase with thrombospondin type 1 motif 4)
- ADAM32 (ADAM metallopeptidase domain 32)
- MEP1A (meprin A subunit alpha)
- MMP24 (matrix metallopeptidase 24)
- ADAMTSL5 (ADAMTS like 5)
- ADAM11 (ADAM metallopeptidase domain 11)
- MMP12 (matrix metallopeptidase 12)
- MMP9 (matrix metallopeptidase 9)
- MMP28 (matrix metallopeptidase 28)
- PHEX (phosphate regulating endopeptidase X-linked)
- ATP23 (ATP23 metallopeptidase and ATP synthase assembly factor homolog)
- ADAM29 (ADAM metallopeptidase domain 29)
- LMLN (leishmanolysin like peptidase)
- RCE1 (Ras converting CAAX endopeptidase 1)
- ADAMTS10 (ADAM metallopeptidase with thrombospondin type 1 motif 10)
- MMP8 (matrix metallopeptidase 8)
- MMEL1 (membrane metalloendopeptidase like 1)
- TRABD2B (TraB domain containing 2B)
- ZMPSTE24 (zinc metallopeptidase STE24)
- ADAM8 (ADAM metallopeptidase domain 8)
- NRDC (nardilysin convertase)
- MMP17 (matrix metallopeptidase 17)
- PMPCA (peptidase, mitochondrial processing subunit alpha)
- THSD4 (thrombospondin type 1 domain containing 4)
- ADAM22 (ADAM metallopeptidase domain 22)
- BMP1 (bone morphogenetic protein 1)
- ADAMTS14 (ADAM metallopeptidase with thrombospondin type 1 motif 14)
- PAPLN (papilin, proteoglycan like sulfated glycoprotein)
- MMP2 (matrix metallopeptidase 2)
- ADAMTS8 (ADAM metallopeptidase with thrombospondin type 1 motif 8)
- THOP1 (thimet oligopeptidase 1)
- ADAM7 (ADAM metallopeptidase domain 7)
- ADAM10 (ADAM metallopeptidase domain 10)

Gene set: metalloendopeptidase activity
Catalysis of the hydrolysis of internal, alpha-peptide bonds in a polypeptide chain by a mechanism in which water acts as a nucleophile, one or two metal ions hold the water molecule in place, and charged amino acid side chains are ligands for the metal ions. (Gene Ontology, GO_0004222)
Link: http://amigo.geneontology.org/amigo/term/GO:0004222
